Organism: Homo sapiens
Source: ChEA3 tissue library, muscle
Content: genes co-expressed with the factor in samples of this tissue

Co-expressed genes (300):
FAM227A, CCDC144CP, ZNF470, KRABD5, ZNF347, NAPG, ZNF667, ZNF225, FER, PPIP5K2, ZNF37BP, ALPK1, TTC39B, EFHC1, ZNF665, ZNF37A, ZNF426, ZNF382, PUS7L, EIF4E, ZNF765, ZNF766, LRRC57, RAD51D, ZNF224,
SFT2D2, ZNF788P, CCDC144BP, SLC35A3, GPALPP1, MAP3K13, ZNF562, CCDC90B, CRYBB2P1, ZNF101, GK5, C2orf81, TSPAN10, USP8, FAAP24, CLN5, DISP2, ZNF780A, ZNF486, CCL28, ZNF585B, ZNF430, ZNF200, DDHD1, ZNF506,
ALG11, PRDM5, BCAS4, CCDC158, LYPD5, HELB, ADGRF1, AC156455.2, NME7, DNAH7, ZNF26, LTO1, ZFP82, PEAK1, PPP5D1P, WHAMMP3, RILPL2, CASP8, SLC27A5, DNAJC10, CCDC144A, SLC30A4, ZNF621, ZNF8, SFXN2,
CFAP97D1, GALR1, ZNF440, CTC-281F24.3, TBC1D32, UGGT2, SHC4, SMAD2, TBCK, NIBAN3, UGT1A1, CA5B, SACK1F, SCIN, TLR10, NPFFR1, PXYLP1, CEP43, POU5F2, ODF2L, RP11-749H20.3, RP11-124L9.2, ZNF850, TCTN1, SLC38A6,
LINC02898, TSLIG3C, WDR17, SLFN12L, MTRFR, DZANK1, RP11-307A17.2, SPEF2, ZNF675, ZKSCAN3, SPATA6L, INTU, POFUT3, SLC6A20, RP5-1000K24.2, LCLAT1, ZFP14, TVP23A, ZNF483, ZBTB8B, RP11-153I24.5, RABGAP1L, KCNMB3, TEX9, ATXN3,
ZNF493, EPPIN, ZNF660, SCD5, HSD17B2, CCDC30, WTIP, ZNF480, AGBL4, TCAF2, B4GALNT2, PGBD2, KCNE4, THUMPD1, USP33, VPS13B, CDKL5, ZNF773, NOPCHAP1, RPL23AP82, ZNF716, IYD, CCDC171, IQCF3, ZNF284,
DNAAF1, ZNF490, CCDC122, MCOLN2, CFAP69, ZDHHC15, ZBTB8A, FAM221A, RP11-169L17.3, KIR3DX1, TTC22, TEX35, NANOG, RASSF6, ZNF677, TMEM67, FCRL5, C12orf76, MCM9, FBXL2, LRRC74B, MPLKIP, DDX25, HTRA4, CD226,
EYS, ZNF726, ZNF626, ZMYM6, KLRD1, RPAP2, MTAP, ARHGAP15, CYP1A2, EFCAB5, TRNT1, ZSCAN22, ZNF519, C4BPB, HTN3, KIAA2012, HLA-L, NEGR1, FBXO22, FOXL2NB, ZNF557, ZNF829, P2RX4, OLA1P3, FSIP2,
SRD5A1, ACTR3C, ZNF528, FAM151B, ACSM2A, RSPH3, PDE12, XRCC2, CA5A, DGKE, TRAPPC2, NWD1, GVQW1, METTL8, GOLGA2P11, KCNV1, CSPG4P12, CYP27C1, SLC35E3, MMS22L, TIGD1, ACSBG1, SULT1B1, ZNF429, PDE6A,
LY9, TYW5, KYNU, CACNB4, EFCAB11, SLC35A5, XKR4, ALG14, EFCAB6, EFCAB12, SLC28A2, ATP9B, ELAPOR1, SVOP, DELEC1, ERVW-1, AL023806.1, CYP4F8, ANXA13, RP11-10O17.1, RP11-646I6.3, OR7D2, FRK, PRDM7, PRSS27,
WDPCP, RP11-455G16.1, POC1B, DNAI4, POU2AF1, AACS, TLCD2, CCR4, CYP3A5, PEX26, RASEF, SANBR, KIAA1328, CREG2, ZNF471, CCDC148, C8orf34, CNOT2, CYP3A43, OPHN1, TPK1, PCDHA9, ATP6V0A2, RP11-47I22.4, TRIM4,
SCART1, CLEC2D, BBIP1, VSIG1, H2BC26, STXBP4, FAM186A, NTRK3, FAM228B, GSTO2, EFCAB3, ASB3, PCDHA4, UTS2B, TMEM212, DNAL1, AP002962.1, CC2D2A, MACC1, ZC3H11D, ANKLE1, ATP10B, CCDC38, ZSCAN30, PLPP2

Transcription factor: ZNF439 (zinc finger protein 439)
